Signature: Endometrial_Altmae09_115genes
Species: Homo sapiens
Database: GeneSigDB
Description: Supplementary Table II. Down-regulated genes in the endometria of infertile women vs fertile women at the time of embryo implantation (PFP < 0.05). Fc – average fold change; EDB – gene is reported in the Endometrial Database (www.endometrialdatabase.com).
Tissue: Endometrial
Study organism: Human
Platform: Agilent_HumanGenome
Source paper: PMID 19933690, TableS21

Genes (65):
- ACOXL (acyl-CoA oxidase like)
- ACTA1 (actin alpha 1, skeletal muscle)
- ADRB1 (adrenoceptor beta 1)
- ALPK2 (alpha kinase 2)
- ANKDD1A (ankyrin repeat and death domain containing 1A)
- ATP12A (ATPase H+/K+ transporting non-gastric alpha2 subunit)
- CALR3 (calreticulin 3)
- CBLIF (cobalamin binding intrinsic factor)
- CLCA1 (chloride channel accessory 1)
- CLCA2 (chloride channel accessory 2)
- CLEC1A (C-type lectin domain family 1 member A)
- CMTM5 (CKLF like MARVEL transmembrane domain containing 5)
- COMP (cartilage oligomeric matrix protein)
- CYB561D1 (cytochrome b561 family member D1)
- CYP3A4 (cytochrome P450 family 3 subfamily A member 4)
- DEFB114 (defensin beta 114)
- DGKG (diacylglycerol kinase gamma)
- DNAAF3 (dynein axonemal assembly factor 3)
- FADS6 (fatty acid desaturase 6)
- FEZF2 (FEZ family zinc finger 2)
- FOXR1 (forkhead box R1)
- FRMD7 (FERM domain containing 7)
- FUT9 (fucosyltransferase 9)
- GPR78 (G protein-coupled receptor 78)
- HABP2 (hyaluronan binding protein 2)
- IGFBP1 (insulin like growth factor binding protein 1)
- IL21 (interleukin 21)
- KCNJ3 (potassium inwardly rectifying channel subfamily J member 3)
- KIR3DL2 (killer cell immunoglobulin like receptor, three Ig domains and long cytoplasmic tail 2)
- LBP (lipopolysaccharide binding protein)
- MMP10 (matrix metallopeptidase 10)
- MMP8 (matrix metallopeptidase 8)
- MSC (musculin)
- MYBPH (myosin binding protein H)
- MYOT (myotilin)
- NCKAP1L (NCK associated protein 1 like)
- NEUROG3 (neurogenin 3)
- NR1I2 (nuclear receptor subfamily 1 group I member 2)
- OOSP2 (oocyte secreted protein 2)
- OSR1 (odd-skipped related transcription factor 1)
- PCDHGB6 (protocadherin gamma subfamily B, 6)
- PPP1R14C (protein phosphatase 1 regulatory inhibitor subunit 14C)
- RAB30 (RAB30, member RAS oncogene family)
- RAB39A (RAB39A, member RAS oncogene family)
- RBP4 (retinol binding protein 4)
- RESP18 (regulated endocrine specific protein 18)
- RNASE3 (ribonuclease A family member 3)
- RNF182 (ring finger protein 182)
- RNU12 (RNA, U12 small nuclear)
- RXFP3 (relaxin family peptide receptor 3)
- SAMD7 (sterile alpha motif domain containing 7)
- SCRT2 (scratch family transcriptional repressor 2)
- SLC10A4 (solute carrier family 10 member 4)
- SLC15A1 (solute carrier family 15 member 1)
- SLC18A1 (solute carrier family 18 member A1)
- SLC19A3 (solute carrier family 19 member 3)
- SLC22A10 (solute carrier family 22 member 10 (gene/pseudogene))
- SLC23A1 (solute carrier family 23 member 1)
- SMYD1 (SET and MYND domain containing 1)
- TDRD1 (tudor domain containing 1)
- TMEM255A (transmembrane protein 255A)
- TNFAIP6 (TNF alpha induced protein 6)
- VN1R4 (vomeronasal 1 receptor 4)
- VNN1 (vanin 1)
- XKR5 (XK related 5)
